GO term: nitrite reductase (NADH) activity
Species: Aspergillus nidulans FGSC A4
Database: Gene Ontology annotations
Description: Catalysis of the reaction: NH4+ + 3 NAD+ + 2 H2O = nitrite + 3 NADH + 5 H+.
Identifier: GO:0106316
Parent terms: is a nitrite reductase [NAD(P)H] activity
Aspect: molecular function
Evidence codes: IEA electronic annotation

Genes annotated directly (1):
- niiA (nitrite reductase niiA): enables, IEA
